Organism: Homo sapiens
Source: Harmonizome dataset CCLE Cell Line Gene Mutation Profiles
Set type: cell line
Association: gene-cell line associations by mutation of gene in cell line
Measurement: gene mutation by hybrid capture sequencing

Genes (204):
CNTN5 FN1 MAP2K3 GATA2 CASP6 ILK MECOM TNNI3K PRKACA FZD1 TTK SEMA5B PIK3R1 CYCS STK31 GLG1 ZBTB16 HIPK2 UBE3B MAP3K14 TLR3 HERC2 CARD9 RASA1 ADAM29
NOS2 CAMK2G EIF5A2 URB2 NR3C1 ACVR1B FIP1L1 GPR141 GCNT2 EEF1D MYO3B TNIK MAP3K19 DNAH8 PIK3C2A CYB5R4 MSN ROBO1 SCRIB PDGFRA EPHA4 TOP2B FNBP1 LRP1 CDH2
PHIP PLCG1 NUP153 PRKDC IKBKB SLCO4A1 MAML3 WNK1 CREB3L2 CSPP1 CDK10 ALPK2 PIK3C2B ASPH ABL2 EIF2AK3 MYLK ATM STIL NYNRIN MST1R NPR1 BRCA2 CDK4 PRAG1
FLI1 PPP1R3A STAG3 MAP3K1 CLK1 NR4A3 KMT2C UNC79 TLN1 ARHGEF10 PHF3 LATS1 SRPK2 DNMT3B NIPBL JAK3 GRK6 MYH11 GRIA3 FHIT TSHR PDGFB NEK3 ALS2 NCOA4
ADARB2 AKAP9 VPS13B STAT1 FANCD2 NOTCH4 REM1 OMG EPHB1 RIPK1 TCF21 LRP1B PCM1 NCAM1 TRIO MAML2 MAP4K3 TNRC6B KALRN TGFBR1 MEF2A BLM ARID1A DBF4 DYRK4
COPS5 AKAP12 CIT CLTCL1 EEF2K HDLBP ADAM18 MELK KAT6B STK3 ARHGEF12 PRKD1 ITGB1 MAP3K4 ADAM28 ITPR2 ADAM17 DRD2 ERCC5 NR1H2 ABI1 ITGA7 SLC60A1 KIAA1549 NACA
NCOA2 FASN NSD3 MGA PIK3R4 GSDME FBN2 MAP3K7 XPA ROCK2 TTN POMK TIE1 ADGRG4 BMP2K IL2 CARD10 TCF12 SNRK TOX NEK11 SORL1 MED13L PTPRD EPHA10
VEGFC CDC73 AURKC CTBP2 CSMD3 DOCK3 MAP3K20 JARID2 PLK2 ACVR2A CHD1 CYP1B1 TP53 NCOA3 ITPR1 EPHA6 NAV3 PTEN RECQL4 DST GUCY2C PDE4DIP PER1 PCDH15 ATR
GHR PGR LRP6 CACNA1F

Gene set: HCC1569
disease: primary metaplastic carcinoma (Cell Line Ontology, CLO_0003640)
